# Teplinovivint

Organism: Homo sapiens
Source: Probes & Drugs

Targets (4):
- WNT1 (Wnt family member 1): biochemical pActivity 7.3
- CLK2 (CDC like kinase 2): biochemical pActivity 9.04
- DYRK1A (dual specificity tyrosine phosphorylation regulated kinase 1A): biochemical pActivity 9.0
- CLK3 (CDC like kinase 3): biochemical pActivity 7.5
